KALRN (Homo sapiens): relations recorded in curated interaction databases

KALRN interacts with APBB1 (IntAct) [PMID 24284412]; ATXN7 (IntAct/BioGRID) [PMID 21078624]; CACNA1A (IntAct/BioGRID) [PMID 21078624]; CDC5L (IntAct/BioGRID) [PMID 17043677, 31413325]; CFTR (IntAct) [PMID 26618866]; COIL (IntAct/BioGRID/HPRD) [PMID 16713569]; CUL4A (BioGRID) [PMID 32235678]; DICER1 (BioGRID) [PMID 26344197]; DISC1 (BIND/IntAct/BioGRID) [PMID 14623284, 17043677, 31413325]; DSCAM (IntAct) [PMID 35914814]; DSCR9 (IntAct) [PMID 35914814]; DTNBP1 (BioGRID) [PMID 17043677]; ENO3 (IntAct/BioGRID) [PMID 23414517]; EPHB2 (HPRD) [PMID 12546821]; ERBB4 (BioGRID) [PMID 21483438]; FASLG (IntAct/BioGRID) [PMID 19807924]; FMR1 (IntAct) [PMID 31413325]; FYN (BioGRID) [PMID 21483438]; GFI1B (IntAct/BioGRID/HPRD) [PMID 16713569]; GNB1 (BioGRID) [PMID 10518015]; GRB14 (BIND) [PMID 14623284]; GRIK1 (IntAct) [PMID 35914814]; HAP1 (IntAct) [PMID 18192679]; HDAC6 (IntAct) [PMID 23284848]; KCTD10 (BioGRID) [PMID 31280863].
KALRN interacts with LCK (BioGRID) [PMID 34079125]; LNX1 (BioGRID) [PMID 22889411]; MORC3 (IntAct) [PMID 35914814]; MYC (IntAct) [PMID 21150319]; NDEL1 (IntAct/BioGRID) [PMID 17043677, 31413325]; NRIP1 (IntAct) [PMID 35914814]; NRXN1 (IntAct) [PMID 31801062]; PAM (BioGRID/HPRD) [PMID 9139723]; PCNT (IntAct) [PMID 35914814]; PRKD2 (BIND) [PMID 15231748]; RAC1 (BioGRID) [PMID 9139723, 21483438]; SNCAIP (IntAct/BioGRID) [PMID 23284848]; SPG11 (IntAct); SPTAN1 (BioGRID) [PMID 17607528]; STXBP1 (IntAct) [PMID 31413325]; SUMO2 (HPRD) [PMID 16620772]; SUMO3 (HPRD) [PMID 16620772]; TOP3B (BioGRID) [PMID 35748872]; TRIM67 (BioGRID) [PMID 36215168]; VIRMA (BioGRID) [PMID 29507755].